Organism: Schizosaccharomyces pombe
Source: PomBase single-locus phenotype annotations

Genes whose perturbation gives this phenotype (3):
- dcr1 (dicer): dcr1delta (deletion, Other) PMID:27343236
- set1 (histone H3-K4 methyltransferase Set1): set1-RMM2D (fusion_or_chimera, Not assayed or wild type, Other) PMID:27343236
- slm9 (histone H3.3-H4 chaperone, HIR complex WD repeat subunit Hip2): slm9delta (deletion, Other) PMID:27343236

Phenotype: normal transposition
A cellular process phenotype observed in the vegetative growth phase of the life cycle in which transposition is normal (i.e. indistinguishable from wild type).
Identifier: FYPO:0000596
Synonyms: normal transposable element transposition; normal transposition during vegetative growth
Parent terms: is a normal cellular process during vegetative growth
